# DG(20:1(11Z)/20:5(5Z,8Z,11Z,14Z,17Z)/0:0)

Organism: Homo sapiens
Source: Harmonizome dataset HMDB Metabolites of Enzymes
Set type: metabolite
Association: protein-metabolite associations by manual literature curation
Measurement: association by literature curation

Genes (120):
SGMS1 MYO9A PLCZ1 PRKCZ PRKCD PNLIPRP2 ROCK2 PLCB3 CDC42BPG RASGRP1 STAC3 DGKE LIPG RAPGEF2 DGKH PNLIPRP1 DGAT2L6 PRKCG PLCG1 PLCH1 STAC2 CDS1 PRKCB PDZD8 CDIPT
RASGRP2 CHN1 LIPC PLCH2 PNLIPRP3 DAGLB MYO9B DEF8 SNTG1 PLCB2 UNC13A RASGRP4 RASSF1 RASSF5 TRPC3 PLEKHM1P1 PRKCE PRKCH AWAT2 PRKD1 PLCD1 GAL3ST1 CDS2 PNLIP VAV1
STAC DGKZ DGKA PNPLA3 LIPE CDC42BPB PRKD3 LIPF AGK DGKI DGKB TNS2 PLPP2 CDC42BPA ROCK1 RAF1 ARHGEF28 ARAF AWAT1 RASGRP3 VAV3 CIT PLEKHM3 PLCD4 DGKK
PRKCQ PLCB1 CEL PGS1 MOGAT3 PNPLA4 PLEKHM1 PLCG2 DGKQ PLPP3 DAGLA PRKCI TRPC7 PITPNM1 DGAT2 PLCE1 DGKG ARHGAP45 MOGAT2 VAV2 CHN2 PLCB4 PCYT1A MOGAT1 ARHGEF2
PRKD2 DGKD AKAP13 UNC13B GMIP BRAF CHPT1 UNC13C PLCD3 RACGAP1 ARHGAP29 KSR1 PLPP1 SGMS2 DGAT1 PRKCA LPL KSR2 TRPC6 PNPLA2

Link: http://www.hmdb.ca/metabolites/HMDB07404
